Set: abce1
Organism: Homo sapiens
Source: Harmonizome dataset GeneRIF Biological Term Annotations
Set type: biological term
Association: gene-biological term associations from literature-supported statements describing functions of genes
Measurement: association by literature curation
ATP-binding cassette, sub-family E (OABP), member 1. The protein encoded by this gene is a member of the superfamily of ATP-binding cassette (ABC) transporters. ABC proteins transport various molecules across extra- and intra-cellular membranes. ABC genes are divided into seven distinct subfamilies (ABC1, MDR/TAP, MRP, ALD, OABP, GCN20, White). This protein is a member of the OABP subfamily. Alternatively referred to as the RNase L inhibitor, this protein functions to block the activity of ribonuclease L. Activation of ribonuclease L leads to inhibition of protein synthesis in the 2-5A/RNase L system, the central pathway for viral interferon action. Two transcript variants encoding the same protein have been found for this gene. [provided by RefSeq, Jul 2008] (NCBI Entrez Gene Database, 6059)

Genes (5):
ABCE1 HBS1L HLA-A PELO UBASH3A
